Cell type: Exhausted T(Tex) cell, Uterine cervix, Cervical squamous cell carcinoma and endocervical adenocarcinoma
Species: Homo sapiens
Database: CellMarker 2.0
Cell Ontology: CL:0011025
Papers: Development of a Novel Immune Infiltration-Based Gene Signature to Predict Prognosis and Immunotherapy Response of Patients With Cervical Cancer. Frontiers in immunology 2021 (PMID 34539641)
Tissue: Uterine cervix
Condition: Cervical squamous cell carcinoma and endocervical adenocarcinoma

Marker genes (3):
- HAVCR2 (hepatitis A virus cellular receptor 2): experiment (PMID 34539641)
- LAG-3: experiment (PMID 34539641)
- PDCD1 (programmed cell death 1): reported as PD-1; experiment (PMID 34539641)
